Organism: Candida albicans SC5314
Source: Gene Ontology annotations
Aspect: biological process
Evidence codes: IMP mutant phenotype

Genes annotated directly (3):
- CHO1 (CDP-diacylglycerol-serine O-phosphatidyltransferase): acts upstream of or within, IMP PMID:25114110
- PSD2: acts upstream of or within, IMP PMID:25114110
- PSD1: acts upstream of or within, IMP PMID:25114110

GO term: phosphatidylserine biosynthetic process
The chemical reactions and pathways resulting in the formation of phosphatidylserines, any of a class of glycerophospholipids in which the phosphatidyl group is esterified to the hydroxyl group of L-serine.
Identifier: GO:0006659
Synonyms: phosphatidylserine anabolism; phosphatidylserine biosynthesis; phosphatidylserine formation; phosphatidylserine synthesis
Parent terms: is a phosphatidylserine metabolic process; is a modified amino acid biosynthetic process; is a glycerophospholipid biosynthetic process
